Phenotype: decreased somite size
Species: Mus musculus
Database: Mouse Genome Informatics, Mammalian Phenotype annotations of single-gene genotypes
Description: reduced size of mesodermal clusters that are arranged segmentally along the anterior posterior axis of an embryo
Identifier: MP:0011732
Synonyms: reduced somite size; small somites
Parent terms: is a abnormal somite size

Genes whose perturbation gives this phenotype (28):
- Aifm1 (apoptosis-inducing factor, mitochondrion-associated 1): Aifm1<tm2.1Pngr>/Y PMID:16788063; Aifm1<tm2.1Pngr>/Aifm1<tm2.1Pngr> PMID:16788063
- Akap17b (A kinase anchor protein 17B): Akap17b<Gt(RRI131)Byg>/Y
- Aldh1a2 (aldehyde dehydrogenase family 1, subfamily A2): Aldh1a2<tm1Ipc>/Aldh1a2<tm1Ipc> PMID:10192400; Aldh1a2<tm1Gdu>/Aldh1a2<tm1Gdu> PMID:11959834; Aldh1a2<grim>/Aldh1a2<grim> PMID:22319578
- am (amputated): am/am PMID:670860
- Aph1a (aph1 homolog A, gamma secretase subunit): Aph1a<tm1.1Bdes>/Aph1a<tm1.1Bdes> PMID:15665098
- Fgfr1 (fibroblast growth factor receptor 1): Fgfr1<tm6Jrt>/Fgfr1<tm6Jrt> PMID:9694798; Fgfr1<tm10.1Sor>/Fgfr1<tm10.1Sor> PMID:26341559
- Foxa2 (forkhead box A2): Foxa2<tm1Jrt>/Foxa2<tm1Jrt> PMID:8069909
- Foxo1 (forkhead box O1): Foxo1<tm1.1Dac>/Foxo1<tm1.1Dac> PMID:22055502
- Furin (furin, paired basic amino acid cleaving enzyme): Furin<tm1Ajmr>/Furin<tm1Ajmr> PMID:9811571
- Hand2 (heart and neural crest derivatives expressed 2): Hand2<tm1Dsr>/Hand2<tm1Dsr> PMID:10804186
- Hira (histone cell cycle regulator): Hira<tm1Pjs>/Hira<tm1Pjs> PMID:11884616
- Huwe1 (HECT, UBA and WWE domain containing 1): Huwe1<tm1.2Mak>/Y PMID:22213803
- Lrp6 (low density lipoprotein receptor-related protein 6): Lrp6<Cd>/Lrp6<Cd> PMID:16126904
- Med12 (mediator complex subunit 12): Med12<tm1Hsch>/Y PMID:20630950
- Mesp1 (mesoderm posterior 1): Mesp1<tm3Ysa>/Mesp1<tm3Ysa> PMID:9739106
- Msgn1 (mesogenin 1): Msgn1<tm1Wb>/Msgn1<tm1Wb> PMID:11124811
- Nckap1 (NCK-associated protein 1): Nckap1<khlo>/Nckap1<khlo> PMID:15755804; Nckap1<khlo>/Nckap1<khlo> PMID:16831833
- Nog (noggin): Nog<tm1Amc>/Nog<tm1Amc> PMID:9585504
- nt (no turning deletion region): nt/nt PMID:9466889
- Opa1 (OPA1, mitochondrial dynamin like GTPase): Opa1<lilr3>/Opa1<lilr3> PMID:20652258
- Prkar1a (protein kinase, cAMP dependent regulatory, type I, alpha): Prkar1a<tm1Gsm>/Prkar1a<tm1Gsm> PMID:12004056
- Rdh10 (retinol dehydrogenase 10 (all-trans)): Rdh10<tm1a(KOMP)Wtsi>/Rdh10<tm1a(KOMP)Wtsi> PMID:22319578; Rdh10<tm1a(KOMP)Wtsi>/Rdh10<trex> PMID:22319578; Rdh10<tm1d(KOMP)Wtsi>/Rdh10<tm1d(KOMP)Wtsi> PMID:22319578
- Shh (sonic hedgehog signaling molecule): Shh<tm1Chg>/Shh<tm1Chg> PMID:15105374
- Ssbp3 (single-stranded DNA binding protein 3): Ssbp3<Tg(SOD1)1Hssk>/Ssbp3<Tg(SOD1)1Hssk> PMID:15857913
- Stk11 (serine/threonine kinase 11): Stk11<tm1.1Jish>/Stk11<tm1.1Jish> PMID:12060709
- Vcl (vinculin): Vcl<tm1Eda>/Vcl<tm1Eda> PMID:9486805
- Wnt5a (WNT family member 5A): Wnt5a<tm1Amc>/Wnt5a<tm1Amc> PMID:10021340
- Zeb2 (zinc finger E-box binding homeobox 2): Zeb2<tm1.2Yhi>/Zeb2<tm1.2Yhi> PMID:16127714
